Organism: Candidozyma auris
Source: Gene Ontology annotations
Aspect: molecular function
Evidence codes: IEA electronic annotation

Genes annotated directly (2):
- B9J08_000670: enables, IEA
- B9J08_004739: enables, IEA

Further genes annotated to more specific terms (1):
CJI97_002211

GO term: nucleoside triphosphate diphosphatase activity
Catalysis of the reaction: a nucleoside triphosphate + H2O = a nucleotide + H+ + diphosphate.
Identifier: GO:0047429
Synonyms: nucleoside-triphosphate diphosphatase activity; nucleoside-triphosphate diphosphohydrolase activity; nucleoside-triphosphate pyrophosphatase activity
Parent terms: is a pyrophosphatase activity
Child terms with annotated genes: dUTP diphosphatase activity (1)
